microRNA set: Lysine degradation
Species: Homo sapiens
Database: miEAA, KEGG mature

microRNAs (966):
hsa-let-7a-5p, hsa-let-7b-5p, hsa-let-7c-5p, hsa-let-7d-5p, hsa-let-7e-5p, hsa-let-7f-5p, hsa-let-7g-5p, hsa-let-7i-5p, hsa-miR-1-3p, hsa-miR-100-5p, hsa-miR-101-3p, hsa-miR-101-5p, hsa-miR-103a-3p, hsa-miR-106a-3p, hsa-miR-106a-5p, hsa-miR-106b-3p, hsa-miR-106b-5p, hsa-miR-107, hsa-miR-10b-5p, hsa-miR-1178-5p, hsa-miR-1179, hsa-miR-1180-3p, hsa-miR-1184, hsa-miR-1203, hsa-miR-1205,
hsa-miR-1206, hsa-miR-1207-5p, hsa-miR-1208, hsa-miR-1224-3p, hsa-miR-1224-5p, hsa-miR-1226-3p, hsa-miR-1227-3p, hsa-miR-1227-5p, hsa-miR-1228-3p, hsa-miR-1228-5p, hsa-miR-1229-3p, hsa-miR-1229-5p, hsa-miR-122b-5p, hsa-miR-1233-5p, hsa-miR-1236-3p, hsa-miR-1238-3p, hsa-miR-1238-5p, hsa-miR-124-3p, hsa-miR-1245a, hsa-miR-1249-5p, hsa-miR-1250-3p, hsa-miR-1252-3p, hsa-miR-1252-5p, hsa-miR-1253, hsa-miR-1255a,
hsa-miR-1255b-2-3p, hsa-miR-1255b-5p, hsa-miR-1258, hsa-miR-125a-3p, hsa-miR-125a-5p, hsa-miR-125b-2-3p, hsa-miR-125b-5p, hsa-miR-126-3p, hsa-miR-1260a, hsa-miR-1260b, hsa-miR-1262, hsa-miR-127-3p, hsa-miR-127-5p, hsa-miR-1271-3p, hsa-miR-1271-5p, hsa-miR-1273h-3p, hsa-miR-1273h-5p, hsa-miR-1275, hsa-miR-1277-5p, hsa-miR-128-1-5p, hsa-miR-128-2-5p, hsa-miR-128-3p, hsa-miR-1283, hsa-miR-1285-5p, hsa-miR-1288-5p,
hsa-miR-1289, hsa-miR-129-1-3p, hsa-miR-129-2-3p, hsa-miR-129-5p, hsa-miR-1291, hsa-miR-1293, hsa-miR-1294, hsa-miR-1295b-5p, hsa-miR-1296-3p, hsa-miR-1296-5p, hsa-miR-1297, hsa-miR-1301-3p, hsa-miR-1304-3p, hsa-miR-1306-5p, hsa-miR-130b-3p, hsa-miR-130b-5p, hsa-miR-1321, hsa-miR-133a-3p, hsa-miR-133b, hsa-miR-134-5p, hsa-miR-1343-3p, hsa-miR-135a-3p, hsa-miR-136-5p, hsa-miR-137-3p, hsa-miR-138-2-3p,
hsa-miR-138-5p, hsa-miR-142-3p, hsa-miR-144-3p, hsa-miR-145-5p, hsa-miR-1470, hsa-miR-147a, hsa-miR-148b-5p, hsa-miR-149-3p, hsa-miR-149-5p, hsa-miR-150-5p, hsa-miR-151a-3p, hsa-miR-151a-5p, hsa-miR-151b, hsa-miR-152-3p, hsa-miR-153-3p, hsa-miR-154-5p, hsa-miR-155-5p, hsa-miR-15a-5p, hsa-miR-15b-5p, hsa-miR-16-5p, hsa-miR-17-3p, hsa-miR-17-5p, hsa-miR-181a-5p, hsa-miR-181b-5p, hsa-miR-181c-5p,
hsa-miR-181d-5p, hsa-miR-183-3p, hsa-miR-183-5p, hsa-miR-185-3p, hsa-miR-185-5p, hsa-miR-186-3p, hsa-miR-186-5p, hsa-miR-188-5p, hsa-miR-18a-3p, hsa-miR-1908-5p, hsa-miR-190a-3p, hsa-miR-1912-3p, hsa-miR-1913, hsa-miR-1914-3p, hsa-miR-1915-3p, hsa-miR-192-5p, hsa-miR-193a-3p, hsa-miR-193b-3p, hsa-miR-194-3p, hsa-miR-194-5p, hsa-miR-195-5p, hsa-miR-196a-5p, hsa-miR-196b-3p, hsa-miR-196b-5p, hsa-miR-197-3p,
hsa-miR-197-5p, hsa-miR-1976, hsa-miR-199a-3p, hsa-miR-199a-5p, hsa-miR-199b-3p, hsa-miR-199b-5p, hsa-miR-19b-3p, hsa-miR-200a-3p, hsa-miR-200b-3p, hsa-miR-202-3p, hsa-miR-203a-3p, hsa-miR-203b-3p, hsa-miR-204-5p, hsa-miR-2052, hsa-miR-20a-5p, hsa-miR-20b-3p, hsa-miR-20b-5p, hsa-miR-21-3p, hsa-miR-21-5p, hsa-miR-211-5p, hsa-miR-2113, hsa-miR-2115-5p, hsa-miR-212-5p, hsa-miR-214-3p, hsa-miR-215-5p,
hsa-miR-217-5p, hsa-miR-218-5p, hsa-miR-219a-2-3p, hsa-miR-219b-3p, hsa-miR-22-3p, hsa-miR-221-3p, hsa-miR-222-3p, hsa-miR-223-5p, hsa-miR-2276-5p, hsa-miR-23a-5p, hsa-miR-23b-3p, hsa-miR-23b-5p, hsa-miR-24-3p, hsa-miR-2467-5p, hsa-miR-25-3p, hsa-miR-26a-1-3p, hsa-miR-26a-2-3p, hsa-miR-26a-5p, hsa-miR-26b-5p, hsa-miR-27a-3p, hsa-miR-27b-3p, hsa-miR-27b-5p, hsa-miR-28-5p, hsa-miR-2909, hsa-miR-296-3p,
hsa-miR-296-5p, hsa-miR-298, hsa-miR-299-3p, hsa-miR-29a-3p, hsa-miR-29b-3p, hsa-miR-29c-3p, hsa-miR-301a-3p, hsa-miR-302a-5p, hsa-miR-302c-3p, hsa-miR-302c-5p, hsa-miR-302f, hsa-miR-30a-3p, hsa-miR-30b-3p, hsa-miR-30c-1-3p, hsa-miR-30c-2-3p, hsa-miR-30c-5p, hsa-miR-30d-3p, hsa-miR-30d-5p, hsa-miR-30e-3p, hsa-miR-30e-5p, hsa-miR-31-5p, hsa-miR-3116, hsa-miR-3118, hsa-miR-3121-5p, hsa-miR-3126-5p,
hsa-miR-3127-3p, hsa-miR-3127-5p, hsa-miR-3129-5p, hsa-miR-3130-3p, hsa-miR-3130-5p, hsa-miR-3132, hsa-miR-3134, hsa-miR-3136-5p, hsa-miR-3139, hsa-miR-3140-3p, hsa-miR-3143, hsa-miR-3147, hsa-miR-3150b-3p, hsa-miR-3151-5p, hsa-miR-3153, hsa-miR-3154, hsa-miR-3156-5p, hsa-miR-3157-5p, hsa-miR-3158-5p, hsa-miR-3161, hsa-miR-3162-5p, hsa-miR-3163, hsa-miR-3165, hsa-miR-3166, hsa-miR-3175,
hsa-miR-3179, hsa-miR-3183, hsa-miR-3184-5p, hsa-miR-3188, hsa-miR-3189-5p, hsa-miR-3190-3p, hsa-miR-3190-5p, hsa-miR-3193, hsa-miR-3198, hsa-miR-32-5p, hsa-miR-320a-3p, hsa-miR-320b, hsa-miR-320c, hsa-miR-323b-5p, hsa-miR-324-3p, hsa-miR-324-5p, hsa-miR-328-3p, hsa-miR-328-5p, hsa-miR-329-3p, hsa-miR-329-5p, hsa-miR-331-3p, hsa-miR-335-5p, hsa-miR-339-5p, hsa-miR-340-3p, hsa-miR-340-5p,
hsa-miR-342-3p, hsa-miR-342-5p, hsa-miR-346, hsa-miR-34a-5p, hsa-miR-34c-5p, hsa-miR-3609, hsa-miR-361-3p, hsa-miR-361-5p, hsa-miR-3614-5p, hsa-miR-3616-3p, hsa-miR-3617-5p, hsa-miR-3619-5p, hsa-miR-362-3p, hsa-miR-3622a-3p, hsa-miR-3622a-5p, hsa-miR-3622b-3p, hsa-miR-363-5p, hsa-miR-3646, hsa-miR-3650, hsa-miR-3657, hsa-miR-3658, hsa-miR-3659, hsa-miR-3660, hsa-miR-3663-3p, hsa-miR-3665,
hsa-miR-3667-3p, hsa-miR-3667-5p, hsa-miR-3670, hsa-miR-3671, hsa-miR-3672, hsa-miR-3674, hsa-miR-3679-3p, hsa-miR-3688-3p, hsa-miR-3689a-3p, hsa-miR-3689b-3p, hsa-miR-3689c, hsa-miR-3689d, hsa-miR-3691-5p, hsa-miR-374a-5p, hsa-miR-374b-3p, hsa-miR-375-3p, hsa-miR-377-3p, hsa-miR-378a-5p, hsa-miR-378g, hsa-miR-383-5p, hsa-miR-3911, hsa-miR-3913-3p, hsa-miR-3915, hsa-miR-3918, hsa-miR-3922-5p,
hsa-miR-3926, hsa-miR-3927-3p, hsa-miR-3928-3p, hsa-miR-3928-5p, hsa-miR-3934-5p, hsa-miR-3938, hsa-miR-3940-5p, hsa-miR-3941, hsa-miR-3942-3p, hsa-miR-3943, hsa-miR-3973, hsa-miR-3975, hsa-miR-3978, hsa-miR-410-5p, hsa-miR-412-3p, hsa-miR-421, hsa-miR-423-3p, hsa-miR-423-5p, hsa-miR-424-5p, hsa-miR-425-5p, hsa-miR-4252, hsa-miR-4255, hsa-miR-4256, hsa-miR-4259, hsa-miR-4260,
hsa-miR-4261, hsa-miR-4262, hsa-miR-4266, hsa-miR-4275, hsa-miR-4276, hsa-miR-4279, hsa-miR-4286, hsa-miR-4287, hsa-miR-429, hsa-miR-4290, hsa-miR-4293, hsa-miR-4294, hsa-miR-4300, hsa-miR-4303, hsa-miR-4306, hsa-miR-4309, hsa-miR-4310, hsa-miR-4311, hsa-miR-4316, hsa-miR-4325, hsa-miR-4423-3p, hsa-miR-4424, hsa-miR-4425, hsa-miR-4426, hsa-miR-4433a-3p,
hsa-miR-4434, hsa-miR-4436b-3p, hsa-miR-4439, hsa-miR-4440, hsa-miR-4443, hsa-miR-4446-5p, hsa-miR-4447, hsa-miR-4451, hsa-miR-4452, hsa-miR-4455, hsa-miR-4457, hsa-miR-4458, hsa-miR-4465, hsa-miR-4466, hsa-miR-4467, hsa-miR-4469, hsa-miR-4472, hsa-miR-4477a, hsa-miR-4481, hsa-miR-4482-3p, hsa-miR-4482-5p, hsa-miR-4483, hsa-miR-4485-5p, hsa-miR-4486, hsa-miR-4489,
hsa-miR-449a, hsa-miR-449b-5p, hsa-miR-4500, hsa-miR-4502, hsa-miR-4503, hsa-miR-4504, hsa-miR-4507, hsa-miR-450a-1-3p, hsa-miR-450b-3p, hsa-miR-450b-5p, hsa-miR-4510, hsa-miR-4512, hsa-miR-4513, hsa-miR-4516, hsa-miR-4519, hsa-miR-452-5p, hsa-miR-4524a-3p, hsa-miR-4524a-5p, hsa-miR-4524b-5p, hsa-miR-4525, hsa-miR-4526, hsa-miR-4530, hsa-miR-4531, hsa-miR-4534, hsa-miR-4632-3p,
hsa-miR-4632-5p, hsa-miR-4635, hsa-miR-4638-5p, hsa-miR-4640-3p, hsa-miR-4644, hsa-miR-4647, hsa-miR-4648, hsa-miR-4649-5p, hsa-miR-4651, hsa-miR-4654, hsa-miR-4658, hsa-miR-4659a-3p, hsa-miR-4659b-3p, hsa-miR-4660, hsa-miR-4662a-3p, hsa-miR-4662b, hsa-miR-4663, hsa-miR-4664-5p, hsa-miR-4665-5p, hsa-miR-4666b, hsa-miR-4667-3p, hsa-miR-4668-3p, hsa-miR-4668-5p, hsa-miR-4669, hsa-miR-4670-3p,
hsa-miR-4675, hsa-miR-4676-3p, hsa-miR-4680-3p, hsa-miR-4682, hsa-miR-4685-3p, hsa-miR-4685-5p, hsa-miR-4688, hsa-miR-4689, hsa-miR-4690-5p, hsa-miR-4691-5p, hsa-miR-4695-3p, hsa-miR-4695-5p, hsa-miR-4696, hsa-miR-4699-3p, hsa-miR-4701-3p, hsa-miR-4701-5p, hsa-miR-4703-3p, hsa-miR-4705, hsa-miR-4706, hsa-miR-4708-3p, hsa-miR-4709-3p, hsa-miR-4710, hsa-miR-4716-3p, hsa-miR-4717-5p, hsa-miR-4719,
hsa-miR-4722-3p, hsa-miR-4722-5p, hsa-miR-4723-3p, hsa-miR-4723-5p, hsa-miR-4726-3p, hsa-miR-4728-5p, hsa-miR-4729, hsa-miR-4732-5p, hsa-miR-4733-3p, hsa-miR-4733-5p, hsa-miR-4735-5p, hsa-miR-4736, hsa-miR-4739, hsa-miR-4741, hsa-miR-4742-3p, hsa-miR-4745-5p, hsa-miR-4749-3p, hsa-miR-4749-5p, hsa-miR-4753-3p, hsa-miR-4753-5p, hsa-miR-4755-5p, hsa-miR-4756-5p, hsa-miR-4758-3p, hsa-miR-4758-5p, hsa-miR-4760-5p,
hsa-miR-4762-3p, hsa-miR-4763-3p, hsa-miR-4764-5p, hsa-miR-4765, hsa-miR-4768-3p, hsa-miR-4768-5p, hsa-miR-4769-5p, hsa-miR-4771, hsa-miR-4772-3p, hsa-miR-4775, hsa-miR-4778-3p, hsa-miR-4778-5p, hsa-miR-4779, hsa-miR-4781-3p, hsa-miR-4784, hsa-miR-4786-3p, hsa-miR-4786-5p, hsa-miR-4789-3p, hsa-miR-4789-5p, hsa-miR-4793-3p, hsa-miR-4794, hsa-miR-4796-3p, hsa-miR-4797-5p, hsa-miR-4802-3p, hsa-miR-4802-5p,
hsa-miR-484, hsa-miR-485-5p, hsa-miR-486-3p, hsa-miR-488-3p, hsa-miR-489-3p, hsa-miR-491-5p, hsa-miR-492, hsa-miR-494-3p, hsa-miR-494-5p, hsa-miR-496, hsa-miR-497-5p, hsa-miR-498-5p, hsa-miR-5000-5p, hsa-miR-5003-3p, hsa-miR-5006-3p, hsa-miR-501-5p, hsa-miR-5010-3p, hsa-miR-5010-5p, hsa-miR-5011-5p, hsa-miR-502-5p, hsa-miR-503-3p, hsa-miR-503-5p, hsa-miR-5047, hsa-miR-508-5p, hsa-miR-5088-3p,
hsa-miR-5089-5p, hsa-miR-5093, hsa-miR-510-3p, hsa-miR-512-5p, hsa-miR-513a-5p, hsa-miR-513b-3p, hsa-miR-513b-5p, hsa-miR-514a-3p, hsa-miR-514b-3p, hsa-miR-5187-5p, hsa-miR-5189-3p, hsa-miR-5190, hsa-miR-5192, hsa-miR-5193, hsa-miR-5194, hsa-miR-5195-3p, hsa-miR-5195-5p, hsa-miR-5197-3p, hsa-miR-519a-3p, hsa-miR-519b-3p, hsa-miR-519c-3p, hsa-miR-519d-3p, hsa-miR-520d-5p, hsa-miR-520f-3p, hsa-miR-520g-3p,
hsa-miR-520h, hsa-miR-524-5p, hsa-miR-526b-3p, hsa-miR-526b-5p, hsa-miR-532-3p, hsa-miR-541-3p, hsa-miR-541-5p, hsa-miR-542-3p, hsa-miR-544b, hsa-miR-548a-3p, hsa-miR-548a-5p, hsa-miR-548aa, hsa-miR-548ab, hsa-miR-548ac, hsa-miR-548ad-5p, hsa-miR-548ae-3p, hsa-miR-548ae-5p, hsa-miR-548ah-3p, hsa-miR-548ah-5p, hsa-miR-548aj-3p, hsa-miR-548ak, hsa-miR-548am-3p, hsa-miR-548am-5p, hsa-miR-548ap-3p, hsa-miR-548ap-5p,
hsa-miR-548aq-3p, hsa-miR-548aq-5p, hsa-miR-548ar-3p, hsa-miR-548ar-5p, hsa-miR-548as-5p, hsa-miR-548at-5p, hsa-miR-548au-5p, hsa-miR-548av-3p, hsa-miR-548av-5p, hsa-miR-548ay-5p, hsa-miR-548az-3p, hsa-miR-548az-5p, hsa-miR-548b-5p, hsa-miR-548bb-3p, hsa-miR-548bb-5p, hsa-miR-548c-3p, hsa-miR-548c-5p, hsa-miR-548d-3p, hsa-miR-548d-5p, hsa-miR-548e-3p, hsa-miR-548f-3p, hsa-miR-548g-3p, hsa-miR-548h-3p, hsa-miR-548h-5p, hsa-miR-548i,
hsa-miR-548j-3p, hsa-miR-548j-5p, hsa-miR-548k, hsa-miR-548l, hsa-miR-548o-5p, hsa-miR-548s, hsa-miR-548t-3p, hsa-miR-548t-5p, hsa-miR-548w, hsa-miR-548x-3p, hsa-miR-548y, hsa-miR-548z, hsa-miR-550a-3-5p, hsa-miR-550a-5p, hsa-miR-550b-2-5p, hsa-miR-5571-5p, hsa-miR-5580-3p, hsa-miR-5581-3p, hsa-miR-5582-3p, hsa-miR-5582-5p, hsa-miR-5583-3p, hsa-miR-5584-5p, hsa-miR-5585-3p, hsa-miR-5586-3p, hsa-miR-5586-5p,
hsa-miR-5588-3p, hsa-miR-5589-5p, hsa-miR-559, hsa-miR-5591-3p, hsa-miR-5591-5p, hsa-miR-561-5p, hsa-miR-5681a, hsa-miR-5681b, hsa-miR-5690, hsa-miR-5692a, hsa-miR-5695, hsa-miR-5696, hsa-miR-5698, hsa-miR-5699-5p, hsa-miR-5702, hsa-miR-5703, hsa-miR-571, hsa-miR-574-5p, hsa-miR-579-3p, hsa-miR-582-3p, hsa-miR-588, hsa-miR-589-3p, hsa-miR-590-3p, hsa-miR-590-5p, hsa-miR-591,
hsa-miR-597-3p, hsa-miR-603, hsa-miR-605-5p, hsa-miR-6077, hsa-miR-608, hsa-miR-6081, hsa-miR-6083, hsa-miR-6085, hsa-miR-6089, hsa-miR-6090, hsa-miR-610, hsa-miR-6127, hsa-miR-6129, hsa-miR-6130, hsa-miR-6133, hsa-miR-6134, hsa-miR-615-3p, hsa-miR-616-3p, hsa-miR-6165, hsa-miR-624-3p, hsa-miR-625-5p, hsa-miR-627-3p, hsa-miR-628-5p, hsa-miR-636, hsa-miR-640,
hsa-miR-641, hsa-miR-642a-3p, hsa-miR-642a-5p, hsa-miR-642b-3p, hsa-miR-644a, hsa-miR-646, hsa-miR-649, hsa-miR-6505-5p, hsa-miR-651-3p, hsa-miR-6511a-3p, hsa-miR-6511b-3p, hsa-miR-6512-3p, hsa-miR-6513-5p, hsa-miR-6515-3p, hsa-miR-6515-5p, hsa-miR-6516-5p, hsa-miR-652-3p, hsa-miR-653-5p, hsa-miR-654-5p, hsa-miR-656-3p, hsa-miR-660-3p, hsa-miR-660-5p, hsa-miR-661, hsa-miR-663a, hsa-miR-664a-3p,
hsa-miR-664a-5p, hsa-miR-664b-3p, hsa-miR-664b-5p, hsa-miR-665, hsa-miR-670-3p, hsa-miR-671-5p, hsa-miR-6716-5p, hsa-miR-6719-3p, hsa-miR-6720-5p, hsa-miR-6726-5p, hsa-miR-6727-3p, hsa-miR-6728-5p, hsa-miR-6729-3p, hsa-miR-6729-5p, hsa-miR-6730-3p, hsa-miR-6730-5p, hsa-miR-6731-5p, hsa-miR-6732-5p, hsa-miR-6733-5p, hsa-miR-6734-5p, hsa-miR-6735-5p, hsa-miR-6736-3p, hsa-miR-6736-5p, hsa-miR-6737-5p, hsa-miR-6738-5p,
hsa-miR-6739-5p, hsa-miR-6741-5p, hsa-miR-6742-3p, hsa-miR-6742-5p, hsa-miR-6743-3p, hsa-miR-6743-5p, hsa-miR-6745, hsa-miR-6746-3p, hsa-miR-6746-5p, hsa-miR-6747-3p, hsa-miR-6747-5p, hsa-miR-6748-5p, hsa-miR-6749-3p, hsa-miR-675-5p, hsa-miR-6751-5p, hsa-miR-6752-5p, hsa-miR-6756-3p, hsa-miR-6756-5p, hsa-miR-6758-5p, hsa-miR-6759-3p, hsa-miR-6759-5p, hsa-miR-676-5p, hsa-miR-6760-5p, hsa-miR-6762-5p, hsa-miR-6764-5p,
hsa-miR-6765-3p, hsa-miR-6766-5p, hsa-miR-6768-3p, hsa-miR-6769a-5p, hsa-miR-6769b-3p, hsa-miR-6769b-5p, hsa-miR-6770-3p, hsa-miR-6770-5p, hsa-miR-6771-5p, hsa-miR-6775-3p, hsa-miR-6778-3p, hsa-miR-6778-5p, hsa-miR-6779-5p, hsa-miR-6780a-3p, hsa-miR-6780a-5p, hsa-miR-6782-3p, hsa-miR-6783-3p, hsa-miR-6784-3p, hsa-miR-6785-5p, hsa-miR-6787-3p, hsa-miR-6787-5p, hsa-miR-6788-5p, hsa-miR-6789-5p, hsa-miR-6790-3p, hsa-miR-6790-5p,
hsa-miR-6792-3p, hsa-miR-6792-5p, hsa-miR-6793-5p, hsa-miR-6794-5p, hsa-miR-6796-5p, hsa-miR-6797-5p, hsa-miR-6798-3p, hsa-miR-6798-5p, hsa-miR-6799-5p, hsa-miR-6803-5p, hsa-miR-6804-5p, hsa-miR-6806-3p, hsa-miR-6807-5p, hsa-miR-6809-3p, hsa-miR-6809-5p, hsa-miR-6812-5p, hsa-miR-6813-3p, hsa-miR-6813-5p, hsa-miR-6816-3p, hsa-miR-6817-3p, hsa-miR-6819-5p, hsa-miR-6821-3p, hsa-miR-6825-5p, hsa-miR-6826-5p, hsa-miR-6827-5p,
hsa-miR-6828-5p, hsa-miR-6830-5p, hsa-miR-6831-5p, hsa-miR-6832-3p, hsa-miR-6832-5p, hsa-miR-6833-3p, hsa-miR-6834-5p, hsa-miR-6835-5p, hsa-miR-6837-5p, hsa-miR-6838-5p, hsa-miR-6840-3p, hsa-miR-6842-5p, hsa-miR-6845-5p, hsa-miR-6846-3p, hsa-miR-6846-5p, hsa-miR-6848-5p, hsa-miR-6849-3p, hsa-miR-6850-3p, hsa-miR-6851-3p, hsa-miR-6851-5p, hsa-miR-6852-5p, hsa-miR-6853-5p, hsa-miR-6854-5p, hsa-miR-6855-3p, hsa-miR-6856-5p,
hsa-miR-6857-3p, hsa-miR-6858-5p, hsa-miR-6859-3p, hsa-miR-6862-3p, hsa-miR-6864-3p, hsa-miR-6864-5p, hsa-miR-6865-3p, hsa-miR-6866-3p, hsa-miR-6867-3p, hsa-miR-6867-5p, hsa-miR-6870-5p, hsa-miR-6871-5p, hsa-miR-6873-3p, hsa-miR-6873-5p, hsa-miR-6874-3p, hsa-miR-6875-3p, hsa-miR-6875-5p, hsa-miR-6878-3p, hsa-miR-6878-5p, hsa-miR-6879-5p, hsa-miR-6880-5p, hsa-miR-6881-3p, hsa-miR-6881-5p, hsa-miR-6883-5p, hsa-miR-6884-5p,
hsa-miR-6885-5p, hsa-miR-6886-5p, hsa-miR-6887-3p, hsa-miR-6889-3p, hsa-miR-6890-3p, hsa-miR-6892-3p, hsa-miR-6894-5p, hsa-miR-6895-5p, hsa-miR-7-5p, hsa-miR-708-5p, hsa-miR-7106-5p, hsa-miR-7109-5p, hsa-miR-711, hsa-miR-7110-3p, hsa-miR-7110-5p, hsa-miR-7111-3p, hsa-miR-7111-5p, hsa-miR-7112-5p, hsa-miR-7113-3p, hsa-miR-7113-5p, hsa-miR-7150, hsa-miR-7154-3p, hsa-miR-7154-5p, hsa-miR-7156-3p, hsa-miR-7157-5p,
hsa-miR-7158-3p, hsa-miR-7159-3p, hsa-miR-7160-3p, hsa-miR-7162-3p, hsa-miR-718, hsa-miR-744-5p, hsa-miR-7515, hsa-miR-759, hsa-miR-760, hsa-miR-761, hsa-miR-764, hsa-miR-765, hsa-miR-766-3p, hsa-miR-766-5p, hsa-miR-767-5p, hsa-miR-769-3p, hsa-miR-7703, hsa-miR-7704, hsa-miR-7843-5p, hsa-miR-7854-3p, hsa-miR-7855-5p, hsa-miR-7974, hsa-miR-802, hsa-miR-8054, hsa-miR-8060,
hsa-miR-8061, hsa-miR-8065, hsa-miR-8069, hsa-miR-8070, hsa-miR-8075, hsa-miR-8079, hsa-miR-8082, hsa-miR-8085, hsa-miR-8087, hsa-miR-8485, hsa-miR-873-3p, hsa-miR-877-3p, hsa-miR-877-5p, hsa-miR-885-3p, hsa-miR-885-5p, hsa-miR-887-5p, hsa-miR-889-3p, hsa-miR-890, hsa-miR-892b, hsa-miR-892c-3p, hsa-miR-9-5p, hsa-miR-920, hsa-miR-92a-1-5p, hsa-miR-92a-2-5p, hsa-miR-92a-3p,
hsa-miR-92b-3p, hsa-miR-92b-5p, hsa-miR-93-3p, hsa-miR-93-5p, hsa-miR-934, hsa-miR-939-3p, hsa-miR-940, hsa-miR-942-3p, hsa-miR-942-5p, hsa-miR-95-3p, hsa-miR-95-5p, hsa-miR-9500, hsa-miR-96-5p, hsa-miR-98-5p, hsa-miR-99a-5p, hsa-miR-99b-5p
